Organism: Homo sapiens
Source: DSigDB
Evidence: approved drug, PubChem bioassay activity

Targets (8):
- CHRM2 (cholinergic receptor muscarinic 2): IC50 1.999 uM
- CHRNA1 (cholinergic receptor nicotinic alpha 1 subunit)
- CHRNB1 (cholinergic receptor nicotinic beta 1 subunit)
- CHRND (cholinergic receptor nicotinic delta subunit)
- CHRNE (cholinergic receptor nicotinic epsilon subunit)
- CHRNG (cholinergic receptor nicotinic gamma subunit)
- GNAI1 (G protein subunit alpha i1)
- RGS12 (regulator of G protein signaling 12)

Compound: GALLAMINE TRIETHIODIDE
